Cell type: Dorsal Excitatory Neuron 2, spinal cord
Species: Homo sapiens
Database: Human Reference Atlas ASCT+B tables
Located in: lumbar spinal cord dorsal horn
Organ: spinal cord
References: https://doi.org/10.1016/j.neuron.2023.01.007

Gene markers (3):
- MAFA (MAF bZIP transcription factor A)
- CBLN1 (cerebellin 1 precursor)
- NR2F1 (nuclear receptor subfamily 2 group F member 1)
